Organism: Caenorhabditis elegans
Source: WormEnrichr library GO Biological Process 2018
Set type: genes annotated to a Gene Ontology biological process

Genes (25):
C49C3.10, daf-3, daf-7, dcar-1, djr-1.1, djr-1.2, F09C12.2, F21F3.2, gnrr-1, gskl-2, jnk-1, jun-1, K11H12.9, kgb-1, kgb-2, mpk-1, mpk-2, pmk-1, pmk-2, pmk-3, sma-5, srx-43, Y106G6D.4, Y106G6E.1, Y51B9A.9

Gene list: cellular response to organic substance (GO:0071310)
